Unossified vertebral bodies
Homo sapiens, Human Phenotype Ontology gene annotations

A lack of ossification of the vertebral bodies.

Identifier: HP:0004606
Parent terms: is a Absent or minimally ossified vertebral bodies
Child terms with annotated genes: Absent in utero ossification of vertebral bodies (1)

Genes with this phenotype in their diseases (2):
- TRIP11 (thyroid hormone receptor interactor 11): achondrogenesis type IA (OMIM:200600)
- ALPL (alkaline phosphatase, biomineralization associated): infantile hypophosphatasia (OMIM:241500)

Further genes annotated to more specific terms (1):
BMPER
